# Pelger-Huet anomaly

Organism: Homo sapiens
Source: Alliance of Genome Resources disease annotations
Evidence codes: IAGP association of genotype and phenotype; IEA electronic annotation

A hematopoietic system disease characterized by white blood cells with unusually shaped nuclei that has material basis in heterozygous mutation in LBR on chromosome 1q42.12.

Associated genes (1):
- LBR (lamin B receptor): implicated, IAGP PMID:12118250; IAGP PMID:14617022; IAGP | implicated via orthology, IEA based on Lbr (Mmu)

Identifier: DOID:9631
Synonyms: ovoid neutrophil nuclei, developmental delay, epilepsy and skeletal abnormalities; Pelger-Huet nuclear anomaly; Pelger-Huët anomaly; Pelger-Huët nuclear anomaly; PHA; pseudo Pelger-Huet anomaly
Parent terms: is a autosomal dominant disease; is a leukocyte disease
